Organism: Homo sapiens
Source: Human Phenotype Ontology gene annotations

Genes with this phenotype in their diseases (2):
- MMP13 (matrix metallopeptidase 13): spondyloepimetaphyseal dysplasia, Missouri type (OMIM:602111); Spondyloepimetaphyseal dysplasia, Missouri type (ORPHA:93356, frequent)
- EXTL3 (exostosin like glycosyltransferase 3): immunoskeletal dysplasia with neurodevelopmental abnormalities (OMIM:617425, 1/3)

Phenotype: Pear-shaped vertebrae
Bulbous appearance of the anterior vertebral bodies, such that the vertebral bodies have the greatest vertical height anteriorly as well as bulbous anterior superior-inferior contours.
Identifier: HP:0004566
Synonyms: Pear-shaped vertebral bodies
Parent terms: is a Abnormal vertebral body morphology
